# Rb-E2F complex

Organism: Drosophila melanogaster
Source: Gene Ontology annotations
Aspect: cellular component
Evidence codes: IDA direct assay

A multiprotein complex containing a heterodimeric E2F transcription factor and a Retinoblastoma (Rb) family member. This complex is capable of repressing transcription of E2F-regulated genes in order to regulate cell cycle progression.

Genes annotated directly (5):
- Dp (DP transcription factor): part of, IDA PMID:8675008
- E2f1 (E2F transcription factor 1): part of, IDA PMID:12234932; IDA PMID:8675008
- E2f2 (E2F transcription factor 2): part of, IDA PMID:12234932
- Rbf (Retinoblastoma-family protein): part of, IDA PMID:12234932; IDA PMID:8675008
- Rbf2 (Retinoblastoma-family protein 2): part of, IDA PMID:12234932

Identifier: GO:0035189
Synonyms: retinoblastoma-E2F complex
Parent terms: is a RNA polymerase II transcription regulator complex
